Disease: autosomal recessive distal hereditary motor neuronopathy
Species: Rattus norvegicus
Database: Alliance of Genome Resources disease annotations
Description: A spinal muscular atrophy that has material basis in autosomal recessive inheritance.
Identifier: DOID:0111197
Synonyms: autosomal recessive distal spinal muscular atrophy
Parent terms: is a autosomal recessive disease; is a spinal muscular atrophy
Child terms with annotated genes: autosomal recessive distal hereditary motor neuronopathy 6 (1); autosomal recessive distal hereditary motor neuronopathy 7 (1); autosomal recessive distal hereditary motor neuronopathy 8 (1); autosomal recessive distal hereditary motor neuronopathy 9 (1); autosomal recessive distal hereditary motor neuronopathy 10 (1); autosomal recessive distal hereditary motor neuronopathy 1 (1); autosomal recessive distal hereditary motor neuronopathy 2 (1); autosomal recessive distal hereditary motor neuronopathy 4 (1); autosomal recessive distal hereditary motor neuronopathy 5 (1)
Evidence codes: IEA electronic annotation

Associated genes (1):
- Rtn2 (reticulon 2): implicated via orthology, IEA based on RTN2 (Hsa)

Further genes annotated to more specific terms (9):
Ighmbp2 Vwa1 Sord Coq7 Reep1 Vrk1 Dnajb2 Plekhg5 Sigmar1
